Disease: Guttmacher syndrome
Species: Xenopus laevis
Database: Alliance of Genome Resources disease annotations
Description: A syndrome characterized by preaxial deficiencies of the hands and feet, postaxial polydactyly of the hands, and hypospadias that has material basis in heterozygous mutation in the HOXA13 gene on chromosome 7p15.2.
Identifier: DOID:0111544
Synonyms: autosomal dominant preaxial deficiency, postaxial polydactyly, and hypospadias; preaxial deficiency, postaxial polydactyly and hypospadias; preaxial deficiency-postaxial polydactyly-hypospadias syndrome
Parent terms: is a autosomal dominant disease; is a hypospadias; is a syndrome; is a Postaxial Polydactyly; is a Preaxial Polydactyly; is a Multiple Abnormalities
Evidence codes: IEA electronic annotation

Associated genes (2):
- hoxa13.L (homeobox A13 L homeolog): implicated via orthology, IEA based on HOXA13 (Hsa)
- hoxa13.S (homeobox A13 S homeolog): implicated via orthology, IEA based on HOXA13 (Hsa)
